Organism: Rattus norvegicus
Source: Rat Genome Database disease ontology annotations
Evidence codes: ISO sequence orthology

Genes annotated directly (1):
- Kcnh1 (potassium voltage-gated channel subfamily H member 1): ISO from OMIM; ISO from ClinVar PMID:23020937; ISO from CTD PMID:25420144

Disease: Temple-Baraitser syndrome
Identifier: DOID:9007410
Synonyms: Mental Retardation, Severe, And Absent Nails Of Hallux And Pollex; TMBTS
Parent terms: is a intellectual disability; is a syndrome; is a Malformed Nails
